FOXO6 (forkhead box O6)
Homo sapiens, ChEA3 tissue library, other lower GI

Content: genes co-expressed with the factor in samples of this tissue

Co-expressed genes (300):
MSNP1, IGLON5, GPR142, GNAI2P1, BTBD17, SNRPGP8, GRIK5, CFL1P4, FOXF2, CHCHD3P1, AMH, RP11-350D17.3, TUBB8P6, RP11-481K9.4, CTB-60B18.23, LA16C-3G11.7, LCN9, AC005014.5, CLIC1P1, HNRNPA3P16, NUTM2F, FEV, PABPC1P10, PITX1, AC009502.1,
RP11-77P16.1, SSXP10, HLA-DRB8, RP11-467N20.7, RP11-286H14.4, NTN1, RAP1BP1, JPH2, EMILIN1, ATP5MC2P1, RP11-451J24.1, EEF1A1P15, ANKRD63, RP11-615I2.3, ZFPM1, PRR13P4, PKMP2, SAR1AP1, DYNLL1P3, NFIX, WASF4P, NECTIN1, FOXP4, BAHCC1, DPP3P1,
RAB1C, TNRC18, SSTR5, KCNH2, RP11-759L5.2, RP11-147K6.2, ZNRF2P1, RP11-815J4.5, VDAC1P10, PHF2P2, RP11-524L6.2, SLC25A5P8, CTA-714B7.4, C1DP2, SPEG, RP11-396C23.3, FLT1P1, C1QL1, H1-10, PLPPR3, RP11-166J22.1, CAP1P2, COL4A6, HTRA3, MRPL2P1,
RPL7P5, TUBB4BP7, GPR119, CEBPA, COL2A1, AC017079.3, NTN3, FNDC1, RP11-241F15.9, SORCS2, RP11-672L10.5, RP11-555H23.1, RP6-29D12.3, WIF1, INSM1, RPSAP23, RPS15AP9, FTH1P5, SCN4B, FZD8, NRARP, CTD-2501O3.2, AC114755.4, RP11-28P17.3, GDF10,
RPS7P6, THRA, RP13-75G22.1, GNG8, CTD-2122P11.1, HNRNPA1P18, SHC1P1, CHGA, COL9A3, BTF3P9, ANGPTL6, RPL7P3, RPLP0P11, RP11-355K23B.1, LAPTM4BP1, SDC4P, COL16A1, RHBDF1P1, CRYBA2, SKI, TMEM238, FXYD6P1, CCT4P1, FCF1P4, RPL36AP6,
PGAM1P2, ADGRB2, RPS15AP25, TSPAN7, HS6ST1P1, ZNF865, LLPAC-136A2.1, LRP5, NUCLEOLINP2, HNRNPH1P3, PFN1P11, RP11-329A14.2, RP11-429H5.1, ADGRL1, KANK4, SNRPCP8, HINT1P2, PES1P2, RP11-92C4.4, MN1, CTD-2620I22.2, RP11-434H6.2, CLIC6, ARL2BPP2, GYG2,
PPIL1P1, NKX2-3, FRZB, RP11-39C10.1, RP11-543B16.2, ENTR1P2, ASS1P6, NEURL1, SMTN, FBRSL1, IGDCC4, PIK3R2, LTBP4, GDNF, CYP4F27P, RP11-342M1.7, FZD7, SFRP2, AC108039.1, GFRA3, ERBB2, ASB2, AP000593.5, GRIK4, AGRN,
CASR, RAVER1, TRIL, EFNB1, MYL9, COLEC12, NECAP1P1, ARHGEF10L, TACR2, LTBP3, RP11-334L9.1, F7, PCDHGB6, VSTM2L, RP11-305L7.5, AC234582.1, RP5-836E8.1, RP3-406A7.1, TSPAN18, FOXF1, ST13P18, MLLT1, RP11-416L21.2, NEURL1B, PRR12,
PA2G4P1, FGFR3, BMP4, PCSK1N, ELN, MTSS2, RPS23P7, CDC42EP5, SDC3, EPPK1, NDUFB9P2, DMPK, RP11-478C6.1, KHSRP, HMGA1P6, C2orf72, EEF1A1P27, CMIP, COL8A2, PRKAR1AP1, MEGF8, CEL, NCS1, TCF21, DLK1,
TBX15, FHL1, RPL17P51, CYCSP42, TTYH3, RP3-426I6.2, RP11-350J20.9, NCAM1, SETD1B, IRF2BPL, HSPD1P2, RP11-958J22.2, PYY, FTH1P2, HSPB7, RP11-716A19.3, CIC, GIPC3, RP11-129H15.4, RASD2, RSPO2, RP11-76H14.5, ZFTA, RP11-438O11.1, RP5-837J1.1,
DACT3, KCNF1, MICALL1, MAB21L2, DACT1, COL13A1, EFNA2, FOXA1, IGSF9B, ZNF219, PRDM11, NYAP1, PCDHGB4, SPNS2, PPP1R12B, PARP1P1, RP5-1022E24.6, RP11-344E13.1, RP4-724P12.1, RXRA, RP11-543E8.2, RANP6, DAB2IP, RP11-313E4.1, MEX3D,
SLC7A10, AC099535.4, HOXC6, WNK2, RP4-803A2.1, ITLN1, RP11-261B23.1, ARID3A, COL9A1, TBCAP1, CPXM2, VANGL2, CACNA2D2, RFLNA, SIPA1L3, AC021021.1, AOC3, PKD1P5, CCNQP2, PRRC2A, NYNRIN, CNN1, EPB41L1, ITGB1P1, PHF2
